eczema herpeticum
Homo sapiens, Alliance of Genome Resources disease annotations

A herpes simplex that results in infection located in skin, effected by preexisting dermatosis, has material basis in Human herpesvirus 1 (Simplexvirus humanalpha1) or 2 (Simplexvirus humanalpha2). The infection has symptom watery blisters, has symptom fever, and has symptom swelling of the lymph nodes.

Identifier: DOID:9123
Synonyms: eczema vaccinatum; herpes simplex dermatitis; herpes simplex dermatitis of eyelid; herpes simplex eyelid dermatitis; herpes simplex virus dermatitis; herpes simplex virus eyelid dermatitis
Parent terms: is a herpes simplex; is a Eczematous Skin Diseases
Evidence codes: IAGP association of genotype and phenotype; IEP expression pattern

Associated genes (2):
- IFNG (interferon gamma): implicated, IAGP PMID:21458658 | marker, IEP PMID:21458658
- IDO1 (indoleamine 2,3-dioxygenase 1): marker, IEP PMID:26198597
